endoribonuclease inhibitor activity
Rattus norvegicus, Gene Ontology annotations

Binds to and stops, prevents or reduces the activity of endoribonuclease.

Identifier: GO:0060698
Parent terms: is a ribonuclease inhibitor activity
Aspect: molecular function
Evidence codes: IBA biological aspect of ancestor; IEA electronic annotation; ISO sequence orthology

Genes annotated directly (2):
- Tmbim6 (transmembrane BAX inhibitor motif containing 6): enables, IBA; ISO
- Abce1 (ATP binding cassette subfamily E member 1): enables, IEA; ISO
